# meiotic spindle

Organism: Candida albicans SC5314
Source: Gene Ontology annotations
Aspect: cellular component
Evidence codes: IEA electronic annotation

A spindle that forms as part of meiosis. Several proteins, such as budding yeast Spo21p, fission yeast Spo2 and Spo13, and C. elegans mei-1, localize specifically to the meiotic spindle and are absent from the mitotic spindle.

Genes annotated directly: located in, IEA (4):
CDC28, CDC5, CLB2, IPL1

Further genes annotated to more specific terms (4):
- CAALFM_C113690CA (SNAP receptor)
- YPT31 (Rab family GTPase)
- KAR3 (Kar3p)
- SEC8 (exocyst subunit)

Identifier: GO:0072687
Parent terms: is a spindle
Child terms with annotated genes: meiotic spindle pole (5); meiotic spindle midzone (1)
